Organism: Bos taurus
Source: Gene Ontology annotations
Aspect: biological process
Evidence codes: IEA electronic annotation; ISS sequence or structural similarity

Genes annotated directly (3):
- CYFIP1 (cytoplasmic FMR1 interacting protein 1): involved in, IEA
- CYFIP2 (cytoplasmic FMR1 interacting protein 2): involved in, IEA
- TMEM108 (transmembrane protein 108): involved in, ISS; IEA

GO term: positive regulation of neurotrophin TRK receptor signaling pathway
Any process that activates or increases the frequency, rate or extent of the neurotrophin TRK receptor signaling pathway.
Identifier: GO:0051388
Synonyms: positive regulation of nerve growth factor receptor signalling pathway; positive regulation of NGF receptor signaling pathway; positive regulation of NGF receptor signalling pathway; up regulation of nerve growth factor receptor signaling pathway; up-regulation of nerve growth factor receptor signaling pathway; upregulation of nerve growth factor receptor signaling pathway
Parent terms: is a positive regulation of signal transduction; is a regulation of neurotrophin TRK receptor signaling pathway
Regulates: positively regulates neurotrophin TRK receptor signaling pathway
